Organism: Homo sapiens
Source: Enrichr library PFOCR Pathways 2023
Set type: genes read from a pathway figure of a published paper
Resource: https://pfocr.wikipathways.org/

Genes (11):
IFIT1 IFIT1BL1 IFIT1BL2 IFIT3 IFIT3B IRF9 JAK1 PSMB8 STAT1 STAT2 TYK2

Gene set: PMC4226052 F6
Study: PMC4226052
